GO term: sinoatrial valve morphogenesis
Species: Sus scrofa
Database: Gene Ontology annotations
Description: The process in which the structure of the sinoatrial valve is generated and organized.
Identifier: GO:0003185
Synonyms: SA valve morphogenesis
Parent terms: is a heart valve morphogenesis; part of sinoatrial valve development
Aspect: biological process
Evidence codes: ISS sequence or structural similarity

Genes annotated directly (1):
- MEF2C (myocyte enhancer factor 2C): involved in, ISS
